Thymidine phosphorylase (TYMP)
Therapeutic Target Database, successful target

Gene: TYMP
Synonyms: TdRPase; TYMP; TP; Platelet-derived endothelial cell growth factor; PDECGF; PD-ECGF; Gliostatin
Class: Pentosyltransferase
EC number: EC 2.4.2.4
Function: Catalyzes the reversible phosphorolysis of thymidine. The produced molecules are then utilized as carbon and energy sources or in the rescue of pyrimidine bases for nucleotide synthesis.

Drugs by highest clinical status
Approved: Uridine (inhibitor)
Investigative: 5-bromo-6-hydrazinouracil hydrochloride (inhibitor); 5-fluoro-6-[(2-aminoimidazol-1-yl)methyl]uracil (inhibitor); 6-chloro-5-phenylpyrimidine-2,4(1H,3H)-dione (inhibitor); 6-chloro-5-heptylpyrimidine-2,4(1H,3H)-dione (inhibitor); 1-(cyclohexyl)methyl-5'-O-tritylinosine (inhibitor); 1-(cyclopropyl)methyl-5'-O-tritylinosine (inhibitor); 1-propyl-5'-O-tritylinosine (inhibitor); 1-allyl-5'-O-tritylinosine (inhibitor); 5-benzyl-6-chloropyrimidine-2,4(1H,3H)-dione (inhibitor); 6-chloro-5-(2-thienyl)pyrimidine-2,4(1H,3H)-dione (inhibitor); 6-chloro-5-hexylpyrimidine-2,4(1H,3H)-dione (inhibitor); 2'-aminoimidazolylmethyluracils (inhibitor); 6-chloro-5-propylpyrimidine-2,4(1H,3H)-dione (inhibitor); 6-chloro-5-pentylpyrimidine-2,4(1H,3H)-dione (inhibitor); 6-fluoro-5-phenylpyrimidine-2,4(1H,3H)-dione (inhibitor); Thymine (inhibitor); 5-chloro-6-hydrazinouracil hydrochloride (inhibitor); 6-bromo-5-phenylpyrimidine-2,4(1H,3H)-dione (inhibitor); 5-butyl-6-chloropyrimidine-2,4(1H,3H)-dione (inhibitor); 6-amino-5-chlorouracil hydrochloride (inhibitor); 1-benzyl-5'-O-tritylinosine (inhibitor); 6-amino-5-bromouracil (inhibitor); 5-bromo-6-(cyclopropylamino)uracil hydrochloride (inhibitor)
